childhood pilocytic astrocytoma
Rattus norvegicus, Rat Genome Database disease ontology annotations

A pilocytic astrocytoma that occurs during childhood.

Identifier: DOID:6812
Synonyms: pediatric pilocytic astrocytoma
Parent terms: is a pilocytic astrocytoma
Evidence codes: ISO sequence orthology

Genes annotated directly (1):
- Mapk1 (mitogen activated protein kinase 1): ISO PMID:21466243
